Organism: Drosophila melanogaster
Source: Gene Ontology annotations
Aspect: biological process
Evidence codes: IC inferred by curator; ISS sequence or structural similarity

Genes annotated directly (7):
- Tom7 (Translocase of outer membrane 7): involved in, IC PMID:36517509
- mge (maggie): involved in, IC PMID:36517509
- Tom70 (Translocase of outer membrane 70): involved in, IC PMID:36517509
- Tom20 (Translocase of outer membrane 20): involved in, IC PMID:36517509
- CG34200 (uncharacterized protein): involved in, IC PMID:36517509
- Tom40 (Translocase of outer membrane 40): involved in, IC PMID:36517509
- CG32267 (uncharacterized protein): involved in, IC PMID:36517509

Genes annotated directly: involved in, IC (4):
Mulk, CG31229, CG14270, Tim9b

Genes annotated directly: involved in, ISS (4):
Tim9a CG34132 Tim8 Tim10

GO term: TOM-TIM22-mediated mitochondrial inner membrane protein insertion
The import of multipass-membrane proteins from the cytosol and their insertion into the mitochondrial inner membrane, supported by tiny-tim chaperones.
Identifier: GO:7770061
Parent terms: is a protein insertion into mitochondrial inner membrane
